GO term: positive regulation of autophagosome maturation
Species: Candida albicans SC5314
Database: Gene Ontology annotations
Description: Any process that activates or increases the frequency, rate or extent of autophagosome maturation.
Identifier: GO:1901098
Synonyms: activation of autophagosome maturation; positive regulation of autophagic vacuole fusion; positive regulation of autophagosome fusion; up regulation of autophagic vacuole fusion; up regulation of autophagic vacuole maturation; up regulation of autophagosome maturation
Parent terms: is a positive regulation of organelle organization; is a positive regulation of macroautophagy; is a positive regulation of protein-containing complex disassembly; is a regulation of autophagosome maturation
Regulates: positively regulates autophagosome maturation
Aspect: biological process
Evidence codes: IEA electronic annotation

Genes annotated directly (1):
- PTC6 (type 2C protein phosphatase): acts upstream of or within, IEA
